Ellobius tancrei: curated Gene Ontology annotations
Source: UniProt-GOA
Evidence codes: ISS sequence or structural similarity

mitochondrial inner membrane (cellular component, GO:0005743)
- MT-CYB (Cytochrome b): located in, ISS
